Organism: Homo sapiens
Source: Harmonizome dataset Pathway Commons Protein-Protein Interactions
Set type: interacting protein
Association: protein-protein associations from low-throughput or high-throughput protein-protein interaction data
Measurement: association by data aggregation

Genes (734):
ABCF1 ABCF3 ACAD11 ACIN1 ACTB ACTL6A ACTN1 ACTN3 ACTR1A ACTR2 ACTR3 ADNP AFG2A AFG2B AFG3L2 AHNAK AKAP9 AMBRA1 ANAPC1 ANAPC5 ANKFY1 ANLN ANXA7 AP1B1 AP2A1
AP3B1 APBB1IP API5 AQR ARAP1 ARCN1 ARF4 ARF5 ARF6 ARFGEF2 ARHGEF1 ARHGEF2 ARID1A ARPC2 ASB2 ATG14 ATG2A ATG7 ATM ATP6V1C1 ATR ATRX ATXN1 AURKA AURKB
BABAM1 BAZ1A BCAR3 BCAS2 BCL7C BCLAF1 BECN1 BICD1 BIRC2 BLM BRD8 BRIX1 BTAF1 BUB1 BUB1B BUB3 BZW1 BZW2 CAND1 CAPG CAPZA1 CCAR1 CCDC106 CCNB1 CCNT1
CCT2 CCT3 CCT4 CCT5 CCT6A CCT7 CCT8 CDC16 CDC23 CDC27 CDC5L CDC73 CDK1 CDK12 CDK3 CDK9 CDKN2AIP CGN CHD1L CHD3 CHD4 CHD7 CHD8 CHEK1 CHERP
CHM CKAP5 CLASP2 CLCF1 CLP1 CNN1 CNOT1 COPA COPB1 COPB2 COPG1 COPG2 COPS3 COPS5 COPS6 CPNE3 CPSF1 CPSF2 CPSF3 CPSF4 CPSF6 CPSF7 CPT1A CSE1L CSK
CSTF3 CTNNA1 CTNNB1 CTTN CUL1 CWC15 CWC27 DCP1A DCTN1 DCTN2 DDX1 DDX17 DDX19A DDX19B DDX21 DDX23 DDX39A DDX39B DDX3X DDX41 DDX42 DDX46 DDX5 DDX50 DEPDC7
DHX15 DHX16 DHX8 DHX9 DIAPH1 DIAPH3 DIDO1 DLGAP4 DMAP1 DNAJA1 DNAJC13 DNM1L DNM2 DNTTIP1 DOCK1 DOCK2 DPF2 DRG1 DSP DYNC1H1 DYNC1LI2 DZIP3 EBNA1BP2 EDC4 EEF1A1
EEF1A2 EEFSEC EFTUD2 EHD1 EHD4 EIF2S1 EIF2S2 EIF2S3 EIF3E EIF3G EIF3H EIF3I EIF3L EIF4A1 EIF4A3 EIF4G2 EIF5B ELAVL1 ENAH EPB41L5 EPPK1 EPS8L2 ESR1 ESR2 ETF1
ETV6 EXOC1 EXOC2 EXOC3 EXOC4 EXOC5 EXOC7 EXOSC10 EXOSC2 EXOSC6 FAM120A FANCI FASN FEN1 FERMT1 FHOD1 FIP1L1 FLG FLNB FLNC FMR1 FTSJ3 FUBP1 FUS FYTTD1
G3BP2 GABARAPL2 GATAD2A GATAD2B GCN1 GEMIN4 GFAP GIGYF1 GNA14 GNB3 GNL2 GNL3 GOLGA3 GOLGA4 GSDME GSN GSPT2 GTF2I GTF3C1 GTF3C2 GTF3C3 GTF3C4 GTF3C5 GTPBP4 GULP1
H1-2 HBS1L HCFC1 HCFC2 HDAC1 HDAC2 HDLBP HEATR4 HELLS HINFP HIP1R HIRA HLA-B HLTF HNF4A HNRNPA0 HNRNPA1 HNRNPA2B1 HNRNPA3 HNRNPAB HNRNPC HNRNPD HNRNPF HNRNPH1 HNRNPK
HNRNPM HNRNPR HNRNPU HP1BP3 HR HSP90AA1 HSP90AB1 HSP90B1 HSPA12A HSPA5 HSPA6 HSPA8 HSPB1 HSPD1 HTATSF1 IDE IK IKBKE ILF2 ILF3 ILK INTS1 INTS12 INTS13 INTS3
IPO5 IPO9 IQGAP1 KATNAL2 KDM1A KHDRBS1 KIF11 KIF21A KIF27 KIF2C KIF4A KIFBP KMT2D KPNA1 KPNA2 KPNB1 KRI1 KTI12 LAD1 LARP1 LAS1L LDLRAP1 LIMS1 LMNA LONP1
LRRC1 LRRC40 LRRC47 LRRC59 LRWD1 LUC7L2 LYAR MAD1L1 MAGED2 MAP2K2 MAP2K3 MAP2K7 MATR3 MBD3 MCC MDN1 MED1 MED12 MED13 MED14 MED16 MED17 MED23 MED24 MED27
MED4 METTL13 MIDEAS MLH1 MLKL MORF4L1 MORF4L2 MRE11 MRPL44 MRPL45 MRPS15 MRPS2 MRPS21 MRPS22 MRPS27 MRPS31 MRPS5 MRPS9 MSH2 MSH6 MTA2 MVP MYBBP1A MYH9 MYL6
MYLK2 MYO15B MYO1C MYO3B NACC1 NAT10 NBN NBPF8 NCAPD2 NCAPG NCAPH NCBP1 NCOA3 NCOR1 NCOR2 NDC80 NELFB NELFCD NFIC NIBAN2 NIPBL NOLC1 NONO NOP56 NR2C2
NR2F2 NR2F6 NRBF2 NRIP1 NSF NSUN5 NUCLEOLIN NUDC NUF2 NUP153 NUP155 NUP205 NUP37 OLA1 ORC2 ORC3 OXSR1 PABPC1 PABPC1L PABPC3 PABPC5 PABPN1 PAK1 PAK4 PARP4
PARVA PARVB PAXIP1 PBRM1 PCBP2 PCF11 PDCD6IP PDLIM7 PELP1 PES1 PFKM PFKP PHGDH PICALM PIK3C3 PIK3R1 PIK3R4 PKN2 PKP3 PLEC PLK1 PLRG1 PNN POGZ POLD1
POLE POLR1C POLR2A POLR2E PPP1CA PPP2R1A PPP2R1B PRDX3 PRDX4 PREPL PRKAB1 PRKAG1 PRKDC PRKRA PROSER2 PRPF19 PRPF31 PRPF40A PRPF6 PRPF8 PRPH PRRC2C PSMC1 PSMC2 PSMC3
PSMC4 PSMC5 PSMC6 PSMD1 PSMD11 PSMD12 PSMD13 PSMD2 PSMD3 PTBP1 PTCD3 PTOV1 PUF60 PUM2 PURA PWP1 RACGAP1 RACK1 RAD18 RAD21 RAD50 RAE1 RALY RANBP2 RANGAP1
RBBP5 RBBP7 RBM10 RBM14 RBM15 RBM17 RBM25 RBM39 RBM4 RBM43 RBM45 RBM47 RBM8A RBMX RBMXL2 RCOR1 RDX RFC2 RFC3 RFC4 RFC5 RIF1 RING1 RIOK1 RMDN3
RNASEL RNF2 ROCK2 RPF2 RPL12 RPL13 RPL13AP3 RPL17 RPL18A RPL19 RPL22 RPL23 RPL23A RPL29 RPL3 RPL31 RPL32 RPL36 RPL36AL RPL3L RPL4 RPL7 RPL7A RPL8 RPLP0
RPS11 RPS13 RPS14 RPS16 RPS18 RPS19 RPS24 RPS25 RPS26 RPS27L RPS3 RPS4X RPS4Y1 RPS6 RPS6KA4 RPS6KB2 RPS7 RPS9 RRBP1 RRP12 RTCB RTF1 RUBCN RUBCNL RUVBL1
RUVBL2 SAP18 SART1 SCN1A SCYL2 SEC23B SEC31B SEH1L SEPTIN7 SEPTIN9 SERBP1 SETX SF3A1 SF3A3 SF3B1 SF3B2 SF3B3 SF3B4 SFPQ SHOC2 SHROOM3 SIN3A SIPA1L2 SLC27A4 SLC7A6
SMARCA2 SMARCA5 SMARCAD1 SMARCB1 SMARCC1 SMARCC2 SMARCD1 SMARCE1 SMC1A SMC2 SMC3 SMC4 SMCHD1 SMG1 SMN2 SMTN SND1 SNRNP200 SNRNP40 SNRNP70 SNRPB2 SNRPD3 SNUPN SNW1 SNX2
SPRR1B SPTAN1 SPTBN1 SQSTM1 SRP19 SRP54 SRP68 SRP72 SRRM1 SRRM2 SRSF1 SRSF11 SRSF2 SRSF3 SRSF5 SRSF6 SRSF7 SSR1 STAG1 SUGT1 SUMO2 SUPV3L1 SYMPK SYNCRIP SYNGAP1
TAF1 TAF12 TAF15 TAF9 TAOK1 TARDBP TBC1D7 TBL1XR1 TCOF1 TCP1 TEX10 THOC1 THOC2 THOC6 THRAP3 TIAL1 TLN1 TMPO TNFRSF10D TOGARAM1 TOX4 TP53BP2 TRABD TRAF6 TRAP1
TRIM24 TRIM28 TRIP12 TRIP13 TRUB1 TSC1 TSG101 TTK TUBA3E TUBA4A TUBB TUBB1 TUBB3 TUBB4B TUBG1 TUBGCP2 TUBGCP3 TUFM TWF1 U2AF1 U2AF2 U2SURP UBA5 UBC UBD
UBE2M UBE2N UBE2Q1 UBL4A UBR5 UCHL5 UNC45A UPF1 UPF2 USP39 USP48 UVRAG VASP VHL VIM VPS33B VRK1 WAPL WDR18 WDR33 WDR5 WDR62 WIZ XIAP XPO6
XRCC6 XRN1 XRN2 YBX3 YTHDC2 YY1 ZNF326 ZNF638 ZWINT

Set: GSPT1
G1 to S phase transition 1.  (NCBI Entrez Gene Database, 2935)
Link: http://www.ncbi.nlm.nih.gov/gene/2935
